Curated gene-disease associations, DisGeNET
Organism: Homo sapiens
Each line gives the genes, then the name.

SASS6 -> MICROCEPHALY 14, PRIMARY, AUTOSOMAL RECESSIVE
MFSD2A -> MICROCEPHALY 15, PRIMARY, AUTOSOMAL RECESSIVE
ANKLE2 -> MICROCEPHALY 16, PRIMARY, AUTOSOMAL RECESSIVE
CIT -> MICROCEPHALY 17, PRIMARY, AUTOSOMAL RECESSIVE
WDFY3 -> MICROCEPHALY 18, PRIMARY, AUTOSOMAL DOMINANT
COPB2 -> MICROCEPHALY 19, PRIMARY, AUTOSOMAL RECESSIVE
KIF14 -> MICROCEPHALY 20, PRIMARY, AUTOSOMAL RECESSIVE
NCAPD2 -> MICROCEPHALY 21, PRIMARY, AUTOSOMAL RECESSIVE
NCAPD3 -> MICROCEPHALY 22, PRIMARY, AUTOSOMAL RECESSIVE
NCAPH -> MICROCEPHALY 23, PRIMARY, AUTOSOMAL RECESSIVE
KNL1, CEP152 -> MICROCEPHALY 4, PRIMARY, AUTOSOMAL RECESSIVE
CEP135 -> MICROCEPHALY 8, PRIMARY, AUTOSOMAL RECESSIVE
CEP152 -> MICROCEPHALY 9, PRIMARY, AUTOSOMAL RECESSIVE
TUBGCP6 -> MICROCEPHALY AND CHORIORETINOPATHY, AUTOSOMAL RECESSIVE, 1
PLK4 -> MICROCEPHALY AND CHORIORETINOPATHY, AUTOSOMAL RECESSIVE, 2
TUBGCP4 -> MICROCEPHALY AND CHORIORETINOPATHY, AUTOSOMAL RECESSIVE, 3
SLC25A19 -> MICROCEPHALY, AMISH TYPE (disorder)
KCNA4 -> MICROCEPHALY, CATARACTS, IMPAIRED INTELLECTUAL DEVELOPMENT, AND DYSTONIA WITH ABNORMAL STRIATUM
MSMO1 -> MICROCEPHALY, CONGENITAL CATARACT, AND PSORIASIFORM DERMATITIS
IER3IP1, COL12A1 -> MICROCEPHALY, EPILEPSY, AND DIABETES SYNDROME
CTU2 -> MICROCEPHALY, FACIAL DYSMORPHISM, RENAL AGENESIS, AND AMBIGUOUS GENITALIA SYNDROME
TOP3A -> MICROCEPHALY, GROWTH RESTRICTION, AND INCREASED SISTER CHROMATID EXCHANGE 2
MED17 -> MICROCEPHALY, POSTNATAL PROGRESSIVE, WITH SEIZURES AND BRAIN ATROPHY
MCPH1 -> MICROCEPHALY, PRIMARY AUTOSOMAL RECESSIVE, 1
WDR62 -> MICROCEPHALY, PRIMARY AUTOSOMAL RECESSIVE, 2 (disorder)
STIL -> MICROCEPHALY, PRIMARY AUTOSOMAL RECESSIVE, 7 (disorder)
QARS1 -> MICROCEPHALY, PROGRESSIVE, WITH SEIZURES AND CEREBRAL AND CEREBELLAR ATROPHY
PNKP -> MICROCEPHALY, SEIZURES, AND DEVELOPMENTAL DELAY
PCDH12 -> MICROCEPHALY, SEIZURES, SPASTICITY, AND BRAIN CALCIFICATIONS
TRMT10A -> MICROCEPHALY, SHORT STATURE, AND IMPAIRED GLUCOSE METABOLISM 1
PPP1R15B -> MICROCEPHALY, SHORT STATURE, AND IMPAIRED GLUCOSE METABOLISM 2
DONSON -> MICROCEPHALY, SHORT STATURE, AND LIMB ABNORMALITIES
RTTN -> MICROCEPHALY, SHORT STATURE, AND POLYMICROGYRIA WITH OR WITHOUT SEIZURES
RTTN -> MICROCEPHALY, SHORT STATURE, AND POLYMICROGYRIA WITH SEIZURES
ADAMTS18 -> MICROCORNEA, MYOPIC CHORIORETINAL ATROPHY, AND TELECANTHUS
NDE1 -> MICROHYDRANENCEPHALY
VSX2 -> MICROPHTHALMIA, ISOLATED 2
GDF6 -> MICROPHTHALMIA, ISOLATED 4 (disorder)
PRSS56 -> MICROPHTHALMIA, ISOLATED 6
GDF3 -> MICROPHTHALMIA, ISOLATED 7
